Organism: Homo sapiens
Source: miEAA, miRTarBase mature

microRNAs (8):
- hsa-let-7a-5p
- hsa-miR-125b-5p
- hsa-miR-22-3p
- hsa-miR-4668-3p
- hsa-miR-4691-5p
- hsa-miR-4705
- hsa-miR-548c-3p
- hsa-miR-6792-3p

microRNA set: BMPR1B
